proximal symphalangism 1
Homo sapiens, Alliance of Genome Resources disease annotations

A proximal symphalangism that is characterized by ankylosis of the proximal interphalangeal joints, carpal and tarsal bone fusion, and, in some cases, conductive deafness and that has material basis in heterozygous mutation in the NOG gene on chromosome 17q22.

Identifier: DOID:0080787
Synonyms: proximal symphalangism, 1A; SYM1; SYM1A
Parent terms: is a proximal symphalangism
Evidence codes: IAGP association of genotype and phenotype

Associated genes (1):
- NOG (noggin): implicated, IAGP
